Organism: Homo sapiens
Source: Enrichr library DepMap CRISPR GeneDependency CellLines 2023
Set type: genes whose CRISPR knockout reduces the fitness of a cancer cell line
Resource: https://depmap.org/

Genes (488):
AARS2, ABHD15, ACOX2, ACTR1B, ACTR5, ADRM1, AFF4, AGAP2, AIFM1, ALDH9A1, ALDOC, ALG10B, ALG6, ALG8, ALX3, AMDHD1, AMPD1, AMY2A, ANKS6, ANP32E, ANTXRL, APC, AQP7, ARF1, ARF6,
ARHGAP29, ARHGEF7, ARID2, ARL6IP6, ARMC5, ASCC3, ATP13A1, ATP23, ATXN2, AVIL, AVPR1A, BAD, BAP1, BARD1, BAZ1A, BCAR1, BIRC2, BIRC6, BLTP2, BNC1, BRD2, BRI3, BTAF1, BTG1, C16orf86,
C17orf58, C1orf122, C1orf53, C1QBP, C2CD4D, C3orf38, CACYBP, CAND1, CARM1, CBX1, CCNB1IP1, CCNC, CCNT2, CD2BP2, CDC42SE1, CDK8, CEP135, CEP290, CEP97, CERS2, CFAP276, CHTF8, CHTOP, CIAO2A, CIRSR,
CIT, CKS2, CLEC18B, CMIP, CNOT11, CNOT2, COG2, COG6, COIL, COMMD3, COXFA4, CPAMD8, CREBBP, CRK, CRX, CRYBA1, CSDE1, CUX2, CYB561D1, CYB5R4, CYP27B1, DCAF8, DHRS3, DHX29, DIDO1,
DMRTC2, DNAJC13, DNLZ, DNM1, DOCK5, DOLPP1, DPM1, DPM3, DPY30, DROSHA, E2F1, E2F3, EBI3, EDRF1, EFR3A, EGFR, EGR2, EHMT2, EIF3L, EIF4E2, ELL2, EPC2, EPOP, EPS8L3, ERBB2,
ERBB3, EXT1, EXT2, EXTL3, FAAP20, FAHD2A, FAM120A, FAM50A, FANCI, FANCM, FARS2, FBXO11, FGFR1OP2, FLII, FNDC3B, FOSL1, FOXK1, FRAT2, FUBP1, GAB1, GAGE12H, GAREM1, GAS1, GCN1, GEN1,
GGCX, GGNBP2, GIGYF2, GLMN, GMNN, GOLGA8N, GPAA1, GPAT2, GPATCH1, GPI, GUCA2A, H2BC3, HAO2, HAPLN2, HAPLN4, HARS2, HECTD1, HEMK2, HEXIM1, HIKESHI, HK2, HNRNPA1, HNRNPD, HSP90AB1, HYDIN,
ICE2, IER3IP1, ILK, INTS10, INTS14, ISYNA1, ITGA3, ITGB1, ITGB5, JMJD6, JTB, JUNB, KATNB1, KCNA10, KCND3, KDM8, KHSRP, KIAA1143, KIF22, KLF16, KLF5, KMT2B, KRAS, KRTAP10-9, KRTAP4-3,
KRTAP5-1, KRTAP5-3, KRTCAP2, LARS2, LENG1, LENG8, LIAS, LLPH, LRRC1, LRRC37B, LST1, LTB4R2, MAEA, MAN1A2, MAP1A, MAP4K2, MARK2, MBD2, MDM2, MED10, MED13L, MED15, MED16, MED19, MED24,
MED25, MED7, MEMO1, METTL1, METTL15, METTL17, METTL5, MGAT1, MGAT2, MIDN, MIMS1, MIOS, MKRN1, MRE11, MRPL11, MRPL12, MRPL14, MRPL15, MRPL17, MRPL19, MRPL20, MRPL23, MRPL46, MRPL58, MRPS18B,
MRPS26, MRPS28, MRPS7, MSL1, MT2A, MTA2, MTERF2, MTMR4, MYBL2, MYO1H, NAA30, NAA35, NACA2, NAMPT, NASP, NCKAP1, NDE1, NDUFA6, NFAT5, NFATC2IP, NFIC, NME2, NONO, NPM3, NR2C2AP,
NSMCE1, NUP35, NUP58, NUTM2A, NXT1, ODR4, OGA, OLA1, OST4, OVGP1, PAGR1, PAK2, PARN, PARS2, PAXIP1, PCNX3, PDCD5, PDCD6IP, PDCL, PDCL3, PDZK1, PEAR1, PFDN4, PGAP2, PGBDF,
PHF12, PIGC, PIGH, PIGL, PIGM, PIGO, PIGS, PIGT, PIGU, PIGV, PIGW, PIGY, PIK3CA, PKN2, PLEKHM1, PMM2, POGZ, POLQ, POLR2M, POT1, PPM1J, PPP1CC, PPP4R3A, PPP5C, PPP6C,
PPP6R3, PRDM4, PRDX2, PRKAA2, PRKRIP1, PRRC2A, PSRC1, PTBP1, PTK2, PTP4A1, PTTG1, PXN, QRSL1, RAB21, RAB6A, RAB7A, RALGAPA1, RANBP1, RB1CC1, RBM10, RBM15, RBM33, RCOR2, RELA, RFWD3,
RFX5, RGP1, RIPK3, RIT1, RMI2, RMND5A, RNF212B, RNF26, RNF40, RNH1, RPP25L, RRAGA, RRAGC, RSAD1, RSPH9, RTRAF, SAP130, SCAF1, SCGB1D1, SCNM1, SCRN2, SCYL1, SEPSECS, SERF2, SETD1B,
SHLD2, SHOC2, SIGLEC11, SLAMF9, SLC16A1, SLC16A2, SLC25A38, SLC2A1, SLC35A1, SLC35B2, SLC39A9, SLC4A7, SLMAP, SMAD7, SMARCC1, SMG8, SMURF2, SNAI2, SNRNP48, SNX17, SOS1, SOWAHC, SPAG5, SPTAN1, SSH1,
SSR1, SSR2, SSR3, ST3GAL1, STAG2, STAMBP, STAU1, STEEP1, STN1, STT3A, STT3B, STX4, STXBP3, TACC3, TADA2A, TAF13, TAF4, TAF6L, TBX3, TCERG1, TCF25, TEAD3, TEDC2, TEFM, TEN1,
TFAP4, TGFBR1, TGIF1, THOC6, THRA, TIPARP, TIPRL, TLCD1, TM9SF2, TMEM116, TMEM161A, TMEM165, TMEM263, TMEM50B, TNPO1, TOX4, TP63, TPH2, TPRKB, TRA2A, TRAF2, TRIM43, TRIP4, TRPV4, TSHB,
TSR3, TUBB4B, TWNK, TXLNA, TYRO3, UBA5, UBA6, UBE2A, UBE2G1, UBE2H, UCHL5, UFM1, UNC50, USP14, USP44, VPS36, VPS45, VPS52, VPS54, VTI1B, WBP4, WDR26, WDR44, WDR59, WDR73,
WWTR1, YAP1, YEATS2, YTHDF2, ZC3H13, ZFC3H1, ZFP36L1, ZFP36L2, ZMYND8, ZNF593, ZNF622, ZNF658, ZNF687

Gene set: BPH-1
